Organism: Homo sapiens
Source: ChEA3, ARCHS4 co-expression library
Content: the 300 genes whose expression follows the factor's most closely across public RNA-seq samples

Co-expressed genes (300):
DUSP1, ZFP36, FOSB, PPP1R15A, CSRNP1, NFKBIA, TSC22D3, FOS, TNFAIP3, CXCR4, NFKBIZ, MCL1, PER1, JUN, JUND, MYADM, IER2, KLF2, RGS1, JUNB, PNRC1, LCP2, KLRB1, PARVG, ERN1,
KLF4, ADGRE5, AMFR, ELF1, FOSL2, CD69, STK17B, RHOH, HCLS1, LAPTM5, BTG1, CD53, GPR183, TAGAP, CYTIP, TRIB1, CD83, ATF3, YWHAE, SRGN, B2M, NR4A2, DOCK8, AKAP13, IL10RA,
PTGER4, UBA7, SRSF5, INPP5D, CLEC2B, LRRFIP1, ITPRIP, PAICS, ACAP1, EIF1, ACTBP6, PTPRC, YPEL5, PLCB2, HLA-E, ETS2, LAIR1, IL7R, CYTH1, RCSD1, SP100, AHR, DAZAP2, ARID5A, ANXA1,
RASSF5, RASGEF1B, STK10, ARHGAP4, EVI2B, TMC8, RIN3, ZC3H12A, CKAP5, SASH3, PLK3, CD74, DOCK2, IRF1, CCT3, SGK1, TRIM38, MAP3K8, BHLHE40, CD84, IRAK3, TIPARP, TUBB, RASAL3, HLA-DMA,
EMB, LAT2, PELI1, FMNL1, RELT, RNASET2, GLIPR1, WIPF1, ARHGAP15, BTG2, ADCY7, CASP8, SAMSN1, GMFG, MYO1G, NR4A1, ARHGDIB, AHCY, PTGER2, TREM1, RNF166, CSE1L, CLEC7A, IL4R, PLEK,
CCDC88B, PTPN6, IKZF1, APBB1IP, SCML4, RNF125, PIK3IP1, HLA-DRB1, DUSP10, ZFP36L1, STAT6, TAMALIN, RAN, ITSN2, IRF9, CIITA, CYTH4, RNF149, FYB1, CCT6A, ARHGEF1, CCT5, P2RY8, EPC1, LCP1,
STX11, ADGRE2, CBX1, HSPD1, STING1, HLA-DQB1, GIMAP6, ZFP36L2, CYLD, TXNIP, ADAM28, MS4A7, EGR2, CD37, DENND3, TRIM22, CCDC69, AKNA, RNF168, PTPRE, ITGAL, BTN3A1, ARHGAP30, TLR2, OTUD1,
XRCC5, EMP3, IPO5, SERTAD2, MBNL1, ARHGAP25, LGALS9, ARHGAP45, SSRP1, SP110, AOAH, CFLAR, CCT4, FCAR, PIK3R5, DEF6, RPS14P8, CCT7, REL, NFKBID, P2RX4, MYH10, PSD4, TUBA1B, NLRC3,
KDM2A, RHOB, FXYD5, JPT2, PAG1, PLEKHM1P1, MYO15B, GADD45B, IL18R1, TBC1D10C, SYK, RILPL2, CCT2, THEMIS2, PYCR1, FLI1, DENND1C, CDC25A, CORO7, LYN, CD4, RELB, TRAF3IP3, HACD3, NLRP3,
LSP1, CXCL16, ZAP70, IL16, NXF1, ITGB2, CCT8, OLA1, PLEKHM1, TBXAS1, LDHB, RUNX2, HLA-DPB1, RASGRP2, NPM1, WHAMM, PFN2, ANKRD44, PGAM1, LY9, TMC6, RAC2, MEF2D, NME1, IER5,
NLRC5, PARP1, PTPN7, EGR3, FGD2, TMEM97, DOCK10, FUT4, GPSM3, RIPK2, NRROS, LIMD2, RHBDF2, SAE1, KIF2C, CD28, ALOX5, CTSS, AIF1, SLA, ACLY, MYLIP, ARHGAP27, ERAP2, NIPSNAP1,
CDC6, PARP8, SH3BP2, IL2RG, PA2G4, ICOS, FCER1G, DHFR, AARS1, CHMP1B, SH2B3, CEBPD, CD300LF, CCNA2, MSH2, HMMR, UBC, IL6R, RGCC, PTK2B, HLA-DMB, FEN1, PPP1R15B, SP140L, APOL3

Transcription factor: KLF6 (KLF transcription factor 6)
